Pathway: argininosuccinic aciduria pathway
Species: Homo sapiens
Database: Rat Genome Database Pathway Ontology annotations
Description: A rare autosomal recessive disorder resulting from alterations in the urea cycle pathway and due to defects in the argininosuccinate lyase enzyme.
Identifier: PW:0002145
Synonyms: argininosuccinic aciduria disease pathway
Parent terms: is a inborn error of urea cycle pathway
Evidence codes: EXP inferred from experiment

Genes annotated directly: EXP from SMPDB (13):
- ARG1 (arginase 1)
- ASL (argininosuccinate lyase)
- ASS1 (argininosuccinate synthase 1)
- CPS1 (carbamoyl-phosphate synthase 1)
- GLS2 (glutaminase 2)
- GLUD1 (glutamate dehydrogenase 1)
- GOT2 (glutamic-oxaloacetic transaminase 2)
- GPT (glutamic--pyruvic transaminase)
- OTC (ornithine transcarbamylase)
- SLC1A4 (solute carrier family 1 member 4)
- SLC1A5 (solute carrier family 1 member 5)
- SLC25A12 (solute carrier family 25 member 12)
- SLC25A15 (solute carrier family 25 member 15)
